Organism: Homo sapiens
Source: Alliance of Genome Resources disease annotations
Evidence codes: IAGP association of genotype and phenotype; IDA direct assay; IEA electronic annotation; IEP expression pattern; IMP mutant phenotype

Associated genes (90):
- PLCG1 (phospholipase C gamma 1): marker, IEP PMID:26464646; IEP PMID:25085076
- ADA (adenosine deaminase): marker, IEP PMID:27221867
- ERBB2 (erb-b2 receptor tyrosine kinase 2): marker, IEP PMID:11673832
- MET (MET proto-oncogene, receptor tyrosine kinase): marker, IEP PMID:20662906
- DDR2 (discoidin domain receptor tyrosine kinase 2): implicated, IDA PMID:29945346
- DAXX (death domain associated protein): implicated, IMP PMID:26205068
- MIR31 (microRNA 31): marker, IEP PMID:20233326
- MIR585 (microRNA 585): marker, IEP PMID:21795477
- WNT11 (Wnt family member 11): implicated, IAGP PMID:21393552
- BCL2L1 (BCL2 like 1): marker, IEP PMID:34111459
- AGAP2 (ArfGAP with GTPase domain, ankyrin repeat and PH domain 2): marker, IEP PMID:26464646
- CTNND1 (catenin delta 1): marker, IEP PMID:26464646
- CDKN1A (cyclin dependent kinase inhibitor 1A): marker, IEP PMID:10873097; IEP PMID:15817070 | implicated, IAGP PMID:10873097
- BST2 (bone marrow stromal cell antigen 2): marker, IEP PMID:24706327
- AZGP1 (alpha-2-glycoprotein 1, zinc-binding): marker, IEP PMID:29199150; IEP PMID:33564003
- ABL1 (ABL proto-oncogene 1, non-receptor tyrosine kinase): implicated, IAGP PMID:16676365
- CCR2 (C-C motif chemokine receptor 2): implicated, IAGP PMID:21883707
- ARID2 (AT-rich interaction domain 2): marker, IEP PMID:31918270
- BIRC3 (baculoviral IAP repeat containing 3): marker, IEP PMID:20967871; IEP PMID:29286141; IEP PMID:23852810; 1 more
- AXIN1 (axin 1): marker, IEP PMID:21393552; IEP PMID:17143481
- CYP24A1 (cytochrome P450 family 24 subfamily A member 1): implicated, IAGP PMID:22612324
- BIRC2 (baculoviral IAP repeat containing 2): marker, IEP PMID:20967871
- ALDH1A1 (aldehyde dehydrogenase 1 family member A1): marker, IEP PMID:30981761
- BRINP2 (BMP/retinoic acid inducible neural specific 2): implicated, IAGP PMID:21334929
- CYP1A1 (cytochrome P450 family 1 subfamily A member 1): implicated, IAGP PMID:22660220
- MCPH1 (microcephalin 1): marker, IEP PMID:23472065
- PTPN13 (protein tyrosine phosphatase non-receptor type 13): marker, IEP PMID:21176871
- FLT3 (fms related receptor tyrosine kinase 3): marker, IEP PMID:32048621
- MIR187 (microRNA 187): marker, IEP PMID:27542258
- GSK3B (glycogen synthase kinase 3 beta): implicated, IAGP PMID:21393552
- GSTM1 (glutathione S-transferase mu 1): implicated, IAGP PMID:14662415; IAGP PMID:22213390
- KMT2D (lysine methyltransferase 2D): marker, IEP PMID:31660637
- FAT1 (FAT atypical cadherin 1): implicated, IAGP PMID:28435450
- ATM (ATM serine/threonine kinase): marker, IEP PMID:18288488; IEP PMID:29928356
- GAPDH (glyceraldehyde-3-phosphate dehydrogenase): marker via orthology, IEA based on Gapdh (Rno)
- CBX2 (chromobox 2): marker, IEP PMID:24885002
- MIR222 (microRNA 222): marker, IEP PMID:31841247 | implicated, IDA PMID:21226887
- TERT (telomerase reverse transcriptase): implicated, IAGP PMID:28025427
- CDH1 (cadherin 1): marker, IEP PMID:26464646
- TNF (tumor necrosis factor): marker via orthology, IEA based on Tnf (Rno)
- DNMT3B (DNA methyltransferase 3 beta): implicated, IMP PMID:24625449 | marker, IEP PMID:24625449
- H2AX (H2A.X variant histone): marker, IEP PMID:29928356
- SERPINE1 (serpin family E member 1): marker, IEP PMID:15878520; IEP PMID:24999729
- CLPTM1L (CLPTM1 like): implicated, IAGP PMID:28025427
- DOCK6 (dedicator of cytokinesis 6): marker, IEP PMID:34742001
- MIR155 (microRNA 155): marker, IEP PMID:28413645; IEP PMID:29909906; IEP PMID:30194167
- PLAU (plasminogen activator, urokinase): marker, IEP PMID:15878520
- CYP2E1 (cytochrome P450 family 2 subfamily E member 1): implicated, IAGP PMID:22954124
- MIR221 (microRNA 221): implicated, IDA PMID:21226887
- MIR20A (microRNA 20a): marker, IEP PMID:26781875
- PTEN (phosphatase and tensin homolog): marker, IEP PMID:33109573
- FGFR3 (fibroblast growth factor receptor 3): implicated, IAGP PMID:30563911
- BARHL2 (BarH like homeobox 2): marker, IEP PMID:27542258 | implicated, IDA PMID:27542258
- PRDX2 (peroxiredoxin 2): marker, IEP PMID:29199150
- SOX2 (SRY-box transcription factor 2): marker, IEP PMID:30981761
- GSTP1 (glutathione S-transferase pi 1): marker, IEP PMID:16982972
- SLC7A5 (solute carrier family 7 member 5): marker, IEP PMID:23801167
- HP (haptoglobin): marker, IEP PMID:29199150
- IL13RA2 (interleukin 13 receptor subunit alpha 2): marker, IEP PMID:19065664
- SKP2 (S-phase kinase associated protein 2): marker, IEP PMID:24743017
- EGFR (epidermal growth factor receptor): marker, IEP PMID:11673832
- IL6 (interleukin 6): marker, IEP PMID:24625449
- CALR (calreticulin): marker, IEP PMID:28599487
- FGFR4 (fibroblast growth factor receptor 4): implicated, IAGP PMID:20127014
- CDC73 (cell division cycle 73): marker, IEP PMID:24257751
- CHAF1B (chromatin assembly factor 1 subunit B): marker, IEP PMID:22882088
- BIRC5 (baculoviral IAP repeat containing 5): marker, IEP PMID:20967871
- TTR (transthyretin): marker, IEP PMID:23784731
- IL2 (interleukin 2): implicated, IDA PMID:10389944
- PTGIS (prostaglandin I2 synthase): marker, IEP PMID:30532780
- FOSL2 (FOS like 2, AP-1 transcription factor subunit): marker, IEP PMID:34111459
- ATP6V1C1 (ATPase H+ transporting V1 subunit C1): marker, IEP PMID:26984774
- RAD21 (RAD21 cohesin complex component): marker, IEP PMID:16416296
- CAMK2N1 (calcium/calmodulin dependent protein kinase II inhibitor 1): marker, IEP PMID:30205384
- ARPC1B (actin related protein 2/3 complex subunit 1B): marker, IEP PMID:26138391
- NAIP (NLR family apoptosis inhibitory protein): marker, IEP PMID:20967871
- JUN (Jun proto-oncogene, AP-1 transcription factor subunit): marker, IEP PMID:34111459
- TP53 (tumor protein p53): implicated, IAGP PMID:27283772
- IL10 (interleukin 10): implicated, IAGP PMID:28157558
- MTHFR (methylenetetrahydrofolate reductase): implicated, IAGP PMID:16365753
- AXIN2 (axin 2): implicated, IAGP PMID:21393552; IMP PMID:33046030 | marker, IEP PMID:33046030
- RELA (RELA proto-oncogene, NF-kB subunit): marker, IEP PMID:34111459
- CCL2 (C-C motif chemokine ligand 2): marker via orthology, IEA based on Ccl2 (Rno) | implicated, IAGP PMID:21883707
- ERBB4 (erb-b2 receptor tyrosine kinase 4): marker, IEP PMID:14595263
- BHLHE41 (basic helix-loop-helix family member e41): marker, IEP PMID:27602964
- EZH2 (enhancer of zeste 2 polycomb repressive complex 2 subunit): implicated, IAGP PMID:26807327 | marker, IEP PMID:21697275; IEP PMID:24122997
- JUNB (JunB proto-oncogene, AP-1 transcription factor subunit): marker, IEP PMID:28155253
- TET2 (tet methylcytosine dioxygenase 2): marker, IEP PMID:24122999
- IL1B (interleukin 1 beta): marker via orthology, IEA based on Il1b (Rno)
- DDR1 (discoidin domain receptor tyrosine kinase 1): marker, IEP PMID:31253192

Shown not to apply (1):
- CDKN1A : not implicated, IAGP PMID:18251939

Disease: oral squamous cell carcinoma
An oral cavity cancer that has material basis in squamous cells.
Identifier: DOID:0050866
Synonyms: mouth squamous cell carcinoma; OSCC
Parent terms: is a oral cavity cancer; is a Aerodigestive Tract Squamous Cell Carcinoma
